PMC3091682__F2
Homo sapiens, Harmonizome dataset PFOCR Pathway Figure Associations 2023

Correlation of Predicted miRNA Targets with Hosts (Pathway Figure Optical Character Recognition, )

Study: PMC3091682
Link: https://pfocr.wikipathways.org/figures/PMC3091682__F2.html
Set type: pathway

Genes (17):
AR, BAD, CASP9, CDK2, E2F3, FOXO1, GRB2, IK, KRAS, MAP2K1, MDM2, MTOR, PDGFA, PDK1, PTEN, RB1, SRD5A2
